Organism: Rattus norvegicus
Source: Gene Ontology annotations
Aspect: biological process
Evidence codes: ISO sequence orthology

Genes annotated directly (1):
- Kifap3 (kinesin-associated protein 3): acts upstream of or within, ISO

GO term: positive regulation of calcium-dependent cell-cell adhesion
Any process that activates or increases the frequency, rate or extent of calcium-dependent cell-cell adhesion.
Identifier: GO:0046587
Synonyms: up regulation of calcium-dependent cell-cell adhesion; up-regulation of calcium-dependent cell-cell adhesion; upregulation of calcium-dependent cell-cell adhesion
Parent terms: is a positive regulation of cell-cell adhesion; is a regulation of calcium-dependent cell-cell adhesion
Regulates: positively regulates calcium-dependent cell-cell adhesion
